Organism: Mus musculus
Source: CellMarker 2.0
Tissue: Lymph node
Condition: Pancreatic Ductal Adenocarcinoma

Marker genes (3):
- II1rl1: experiment (PMID 32076273)
- Klrg1 (killer cell lectin-like receptor subfamily G, member 1): experiment (PMID 32076273)
- Ly6a (lymphocyte antigen 6 family member A): experiment (PMID 32076273)

Cell type: Group 2 innate lymphoid cell, Lymph node, Pancreatic Ductal Adenocarcinoma
Cell Ontology: CL:0001069
Papers: ILC2s amplify PD-1 blockade by activating tissue-specific cancer immunity. Nature 2020 (PMID 32076273)
